Organism: Rattus norvegicus
Source: Gene Ontology annotations
Aspect: molecular function
Evidence codes: IBA biological aspect of ancestor; IDA direct assay; IEA electronic annotation; ISO sequence orthology; ISS sequence or structural similarity

Genes annotated directly (4):
- Slc18a2 (solute carrier family 18 member A2): enables, IDA PMID:25355561; IDA PMID:8125935; IDA PMID:8860238; IBA; 2 more
- Slc18b1 (solute carrier family 18 member B1): enables, ISS; IBA; IEA; ISO
- Slc18a1 (solute carrier family 18 member A1): enables, IDA PMID:8125935; IBA; IEA; ISO
- Slc18a3 (solute carrier family 18 member A3): enables, IBA; ISO

GO term: monoamine:proton antiporter activity
Enables the transfer of a solute or solutes from one side of a membrane to the other according to the reaction: H+(out) + monoamine(in) = H+(in) + monoamine(out).
Identifier: GO:0015311
Synonyms: monoamine:hydrogen antiporter activity
Parent terms: is a monoamine transmembrane transporter activity; is a proton transmembrane transporter activity; is a antiporter activity
